# increased actomyosin contractile ring recoil distance after ring ablation

Organism: Schizosaccharomyces pombe
Source: PomBase single-locus phenotype annotations

A cell phenotype in which the recoil distance of the cytokynetic ring after ring ablation is increased with respect to wild type. Experimentally, a localised cut or ablation is typically achieved using a laser. This distance, in combination with the timing of recoil are used to compute effective stiffness and drag of the ring components. See PMID:36980258.

Genes whose perturbation gives this phenotype (1):
- mto1 (gamma tubulin complex linker Mto1): mto1-427 (amino_acid_mutation, Not assayed or wild type, microscopy) PMID:36980258

Identifier: FYPO:0009103
Parent terms: is a abnormal actomyosin contractile ring
